Kinked Sperm Flagellum MP:0009237
Mus musculus, Enrichr library MGI Mammalian Phenotype Level 4 2024

Set type: genes associated with a phenotype
Resource: http://www.informatics.jax.org/

Genes (37):
Adcy10 Adgrg2 Ap1g1 Atp1a4 Best1 Cfap206 Cfap43 Cfap44 Cfap57 Cfap65 Csnk2a2 Ddhd1 Dnah2 Dnah8 Drc1 Egr4 Emc10 Eno4 Foxi1 Fshr Ggnbp1 Gk2 Gpx4 Hipk4 Lrp8
Mns1 Odf2 Pla2g3 Septin12 Septin4 Slc26a8 Spink2 Sypl1 Taf7l Ttc21a Tulp2 Zfp42
